coenzyme A biosynthesis
Homo sapiens, HumanCyc, ConsensusPathDB

Genes (7):
COASY, PANK1, PANK2, PANK3, PANK4, PPCDC, PPCS
